# tRNA-specific adenosine-37 deaminase activity

Organism: Mus musculus
Source: Gene Ontology annotations
Aspect: molecular function
Evidence codes: IEA electronic annotation

Catalysis of the reaction: adenosine-37 + H2O = inosine-37 + NH4+, in a tRNA-Ala molecule.

Genes annotated directly (1):
- Adat1 (adenosine deaminase, tRNA-specific 1): enables, IEA

Identifier: GO:0043829
Synonyms: tRNA(Ala)-A37 deaminase activity; tRNA-specific adenosine deaminase 1
Parent terms: is a tRNA-specific adenosine deaminase activity
